# Kearns-Sayre syndrome

Organism: Mus musculus
Source: Alliance of Genome Resources disease annotations
Evidence codes: TAS traceable author statement

A chronic progressive external ophthalmoplegia characterized by progressive external ophthalmoplegia, pigmentary retinopathy, and one or more of heart block, cerebellar ataxia, or a cerebrospinal fluid protein level above 100 mg/dl, that has material basis in deletion of mitochondrial DNA. Onset is before 20 years of age.

Associated genes (1):
- Tfam (transcription factor A, mitochondrial): implicated, TAS (Tfam<tm1Lrsn>) PMID:9916807; TAS (Tfam<tm1Lrsn>) PMID:10737799

Identifier: DOID:12934
Synonyms: chronic progressive external ophthalmoplegia with myopathy; CPEO with myopathies; CPEO with myopathy; CPEO with ragged-red fibers; Kearn Sayre Mitochondrial Cytopathy; Kearns-Sayre Mitochondrial Cytopathy
Parent terms: is a cardiomyopathy; is a retinitis pigmentosa; is a chronic progressive external ophthalmoplegia; is a syndrome; is a Mitochondrial Cytopathy
